Organism: Homo sapiens
Source: Enrichr library TISSUES Curated 2025
Set type: genes or proteins expressed in a tissue or cell type
Resource: https://tissues.jensenlab.org/Search

Genes (1445):
AATF, ABCA10, ABCB7, ABCC5, ABCD4, ABCF3, ABHD17A, ABHD8, ABI1, ACADSB, ACO2, ACOT8, ACSS3, ACTA1, ACTA2, ACTC1, ACTN2, ACTN3, ACTR1A, ACTR2, ACYP2, ADAMTS4, ADCK2, ADCY5, ADGRE5,
ADHFE1, ADSL, AEBP1, AEN, AGER, AGL, AK1, AKAP13, AKR1B1, AKT1, AKT1S1, ALAS1, ALDH2, ALDH6A1, ALG9, ALPK2, AMOTL1, AMPD3, ANAPC15, ANGPTL3, ANK1, ANKRD1, ANKRD17, ANKRD2, ANKRD23,
ANKRD9, ANO5, ANP32A, ANP32B, ANTXR2, ANXA3, ANXA5, AOAH, AOPEP, AP2A1, AP2B1, AP3D1, AP4B1, APCS, APEH, APMAP, APOA1, APOA2, APOBEC2, APOBEC3G, APOC2, AQP7, ARG2, ARHGAP29, ARHGAP9,
ARHGDIA, ARHGEF1, ARID4B, ARID5B, ARIH2, ARRB2, ARRDC2, ART3, ARTN, ASB10, ASB12, ASB5, ASNS, ASPH, ASS1, ATF3, ATG13, ATOH8, ATP1B4, ATP2A1, ATP2B1, ATP2B4, ATP5F1C, ATP5MJ, ATP5MK,
ATP5PO, ATP6V0B, ATP6V0C, ATP6V1G1, ATP8A1, ATP8B2, ATPAF2, ATRAID, AURKA, AURKB, AUTS2, B4GALT4, BAD, BANK1, BANP, BAZ2B, BCL6, BCL7B, BCL7C, BCS1L, BEND5, BEST1, BIN1, BIRC5, BLVRA,
BMERB1, BMP2K, BOD1, BOK, BOP1, BPIFA1, BPIFB1, BPNT1, BRD8, BROX, BTBD10, BTN3A1, BUD13, BZW1, BZW2, C1QTNF2, C4BPB, CA3, CACNA1C, CACNA1S, CACNB1, CACNG1, CACYBP, CALML6, CAMK2B,
CAMK2D, CAPNS1, CARD9, CASQ1, CASQ2, CAV3, CAVIN4, CBX8, CCAR1, CCDC106, CCDC137, CCDC28B, CCDC32, CCDC82, CCDC85B, CCN4, CCN5, CCNB1IP1, CCND3, CCNI, CCR3, CD247, CD28, CD36, CD63,
CD7, CD74, CD99L2, CDC20, CDC45, CDCA7L, CDH15, CDK4, CDK5RAP3, CDKN2D, CEBPB, CECR2, CELF1, CELF2, CENPL, CEP43, CEP55, CERCAM, CERT1, CFAP20, CFH, CFHR1, CFL2, CGRRF1, CHAC1,
CHEK1, CHEK2, CHMP2A, CHMP6, CHPF, CHRNA1, CHRNA10, CHRNB1, CHRNE, CHRNG, CHST8, CIART, CISD2, CKS1B, CLCN2, CLCN3, CLCN4, CLCN5, CLCN6, CLCN7, CLDN10, CLMP, CLPP, CLPX, CLTCL1,
CMBL, CMPK1, CMSS1, CMTM2, CMYA5, CNBP, CNNM3, CNST, COASY, COBL, COG4, COL2A1, COLQ, COMMD3, COMMD3-BMI1, COMT, COPS2, COPS4, COPS5, COQ10A, COQ2, COQ3, COQ8A, CORIN, COX15,
COX18, COX4I1, COX6B1, COX7A1, COX7C, COXFA4L2, CPAP, CPB2, CPT1B, CPZ, CR2, CRACR2A, CRCP, CRHR2, CRLF3, CRNN, CRTAC1, CRYAB, CSF2RA, CSNK1G1, CSNK1G2, CSNK2A2, CSRP3, CST3, CSTF1,
CTC1, CTDNEP1, CTNNBL1, CTSF, CTSS, CUTC, CXCL13, CXCL16, CXXC5, CYBRD1, CYP26B1, CYSTM1, DAG1, DBN1, DBNDD2, DCAF5, DCAF8, DCLRE1C, DCP1A, DCUN1D5, DDIT3, DDOST, DDR1, DDX19A, DDX27,
DDX39B, DDX49, DDX5, DDX56, DENND1A, DES, DFFA, DGCR8, DGKZ, DHDDS, DHFR2, DHRS4, DHRS7, DHX9, DIABLO, DIDO1, DIP2B, DIS3L, DISP1, DLC1, DMD, DMGDH, DMPK, DMTF1, DNAJA3,
DNAJB11, DNAJC18, DNASE1L1, DNASE2, DNMBP, DNTTIP1, DOCK11, DOCK5, DOCK8, DOK4, DOK5, DOK7, DPEP3, DPP7, DRAP1, DSTYK, DTNB, DTNBP1, DTX2, DTYMK, DUSP11, DUSP13A, DYNLT1, DYRK1B, DYRK2,
DYRK3, DYSF, ECH1, ECM1, EDN3, EED, EEF1D, EEF1G, EEFSEC, EFEMP1, EFEMP2, EFHD2, EFTUD2, EHBP1L1, EHHADH, EHMT2, EI24, EIF1AD, EIF2AK4, EIF3B, EIF3C, EIF3D, EIF3E, EIF3I, EIF3J,
EIF3K, EIF3M, EIF4A2, EIF4E2, EIF4H, EIF5AL1, EIF6, ELAC1, ELOF1, EMC7, EMC8, ENC1, ENO3, ENOX2, ENTPD1, EPS8L1, ERAP2, ESD, ESRRG, ETFB, ETFRF1, EWSR1, EXOC4, EYA4, FAAP20,
FABP3, FAF2, FAM110A, FAM3C, FAM50A, FASTKD5, FBF1, FBXO32, FBXO38, FBXO40, FBXO44, FCGR3B, FCHO2, FCRLB, FDFT1, FDPS, FEM1C, FGFR4, FGG, FGGY, FHL2, FILIP1, FILIP1L, FKBP11, FKBP1B,
FKBP3, FKBP7, FLII, FLNB, FLNC, FMO4, FNIP1, FNTA, FOXN3, FOXO3, FOXS1, FRG1, FSCN1, FSTL1, FUNDC2, FYCO1, GADD45A, GADD45GIP1, GALNT5, GAMT, GAPDH, GARS1, GAS2, GATM, GCN1,
GCSH, GDF15, GDNF, GEMIN2, GGCT, GID8, GINS3, GIPC1, GJA1, GLI1, GLUL, GNAO1, GNAS, GNB1, GNL1, GNL2, GOT2, GPAA1, GPATCH1, GPBP1, GPN1, GPR132, GPSM2, GRB10, GRIPAP1,
GSTA4, GSTM2, GSTM4, GSTO2, GSTZ1, GTF2F1, GTF2IRD1, GTPBP6, GTPBP8, GTSE1, GYG1, GYS1, H2AZ1, HACD1, HADH, HADHB, HAUS1, HAX1, HBB, HDGFL2, HDHD2, HDLBP, HECTD1, HECTD3, HEXIM1,
HEXIM2, HEYL, HHATL, HHIP, HHIPL2, HIF1AN, HIGD2A, HINFP, HJV, HM13, HMGA1, HMGCL, HNRNPA0, HNRNPH1, HNRNPK, HNRNPL, HNRNPUL1, HOMER1, HOOK2, HOXA10, HOXB9, HOXC6, HOXC9, HRC, HSBP1,
HSF1, HSP90AB1, HSPA1A, HSPA1B, HSPA5, HSPA9, HSPB1, HSPB2, HSPB6, HSPB7, HTATIP2, HTN1, HTN3, HYAL2, ICA1, IDH3B, IDI2, IFIT1, IFRD2, IGF2, IGFN1, IKZF5, IL11RA, IL6ST, ILRUN,
IMMT, ING3, INHBE, INMT, INO80C, INO80D, INTS4, INVS, IRS1, IRX3, ITFG1, ITGA11, ITGA7, ITGB1, ITGB1BP2, ITGB2, ITGB3, ITGB6, ITPK1, JAKMIP2, JSRP1, KALRN, KATNB1, KAZALD1, KCNA3,
KCNA4, KCNA7, KCNG1, KCNG4, KCNIP2, KCNJ12, KCNMA1, KCNMB1, KCNN2, KCNN4, KCTD20, KDELR3, KHSRP, KIAA0319L, KIAA1191, KIF26A, KIFC1, KIFC3, KLHL38, KLHL41, KPNA3, KPTN, KRT17, KRTAP4-12, KYAT1,
KYNU, LAG3, LAPTM4A, LARP6, LCMT1, LCOR, LDB2, LDB3, LEPROT, LHX4, LILRB5, LIMCH1, LLPH, LMAN2, LMAN2L, LMNB2, LMOD2, LMOD3, LOC102724560, LRCH3, LRCH4, LRFN3, LRP3, LRPPRC, LRRC2,
LRRC39, LRRFIP2, LSMEM1, M6PR, MAD2L1, MAFF, MAFG, MAGED2, MALL, MAMSTR, MANBA, MAP1S, MAP2K2, MAP2K3, MAP2K6, MAP2K7, MAP3K4, MAP4, MAP4K3, MAP7D3, MAPK12, MAPK6, MAPK7, MAPKBP1, MARCKSL1,
MARCO, MARS1, MAT2A, MB, MBNL1, MBOAT7, MBTD1, MCC, MCCC1, MCF2L, MCFD2, MCM7, MCM8, MCMBP, MDFI, MECP2, MED22, MEDAG, MEF2A, MEF2B, MEF2C, MEF2D, MEGF10, MEI1, MEIS2,
MEMO1, MESD, MEST, METAP1, METTL14, METTL16, MFAP1, MFAP5, MFSD2A, MICOS10-NBL1, MICU1, MID1IP1, MIDEAS, MIER1, MIF4GD, MIPOL1, MKRN3, MLF1, MLLT3, MMADHC, MMP1, MMP13, MMP3, MON1A, MOV10,
MPC1, MPHOSPH6, MPST, MRPL12, MRPL20, MRPL30, MRPL37, MRPL39, MRPL46, MRPL49, MRPS11, MRPS16, MRPS22, MRPS30, MRPS7, MRRF, MS4A6A, MSH2, MSH3, MSS51, MSTN, MTCH1, MTERF3, MTFMT, MTG2,
MTHFD1L, MTMR6, MTRF1L, MUSTN1, MXRA5, MYBPC1, MYBPC2, MYBPH, MYF5, MYF6, MYH1, MYH10, MYH13, MYH14, MYH2, MYH3, MYH4, MYH7, MYH8, MYL1, MYL12A, MYL2, MYL3, MYL4, MYL6B,
MYLK2, MYO10, MYO18B, MYOD1, MYOG, MYOM1, MYOM2, MYOM3, MYOT, MYOZ2, MYPN, MYT1, NAAA, NACA, NAE1, NANOS1, NAP1L1, NAP1L4, NAT9, NCAM1, NCAPH2, NCF1, NCK1, NCOA1, NCOA7,
NDFIP2, NDRG4, NDUFA5, NDUFA6, NDUFA9, NDUFAB1, NDUFS2, NEBL, NECAB3, NECAP1, NEIL2, NEU3, NEURL2, NFATC3, NFIA, NFKB1, NFU1, NFYC, NGDN, NGRN, NHP2, NIFK, NIPSNAP3B, NKAIN4, NKIRAS2,
NMD3, NMNAT1, NMT1, NNT, NOL6, NOM1, NONO, NOP53, NPEPPS, NR1D1, NR2C2AP, NR4A1, NR4A3, NRP1, NSA2, NSMAF, NSMCE2, NSMCE3, NT5C3A, NT5M, NTN5, NUDT1, NUDT6, NUP160, NUS1,
OBSL1, OGDH, OLFML3, OLR1, ORM2, OS9, OSGEPL1, P2RX1, P2RX6, P4HA3, P4HB, PABPC1, PACC1, PAF1, PALM2AKAP2, PALMD, PALS1, PANK1, PANK3, PAPLN, PARM1, PARP8, PARS2, PARVB, PATL1,
PAXBP1, PCBD1, PCBD2, PCBP2, PCDHB5, PCGF5, PCIF1, PCMT1, PCMTD1, PCNA, PCNX4, PCOLCE2, PCYT2, PDE11A, PDE3A, PDE4DIP, PDE5A, PDE7A, PDHA1, PDHX, PDIA4, PDLIM3, PDRG1, PDZD11, PEAK1,
PEX14, PEX6, PFKFB3, PFKL, PFKM, PGA4, PGF, PGM1, PGM2, PGM5, PHB1, PHF10, PHGDH, PHKA1, PHKG1, PHTF2, PHYHD1, PHYKPL, PIAS3, PIK3AP1, PIK3R1, PIP5K1A, PIPOX, PITX3, PKDCC,
PKIA, PKN1, PLA2G4C, PLA2G4F, PLAAT1, PLEKHA7, PLEKHJ1, PLEKHO1, PLGLB1, PLGLB2, PLIN3, PLPPR2, PLXNA1, PLXNA2, PLXNA3, PLXND1, PMM1, PNOC, POF1B, POLR1B, POLR1F, POLR1H, POLR2C, POLR3B, POLR3GL,
POPDC3, POTEF, POU5F1, POU5F2, POU6F1, PPA2, PPARGC1A, PPDPFL, PPFIA3, PPM1G, PPP1CA, PPP1CC, PPP1R14A, PPP1R18, PPP1R1C, PPP1R3A, PPP1R8, PPP6R2, PPP6R3, PRADC1, PRDM8, PRDX3, PREX2, PRICKLE1, PRKAA2,
PRKAB1, PRKAG1, PRKAG3, PRKCSH, PRKN, PROX1, PRPF19, PRPF38B, PRPF40A, PRRC1, PRSS36, PRXL2A, PSEN2, PSMA6, PSMB3, PSMB5, PSMC5, PSMD12, PSMD2, PSMD8, PSMD9, PSME1, PSME4, PSMG1, PSMG2,
PTDSS1, PTGES2, PTGS2, PTP4A1, PTP4A3, PTPN21, PTPN23, PTPRC, PTPRU, PTTG1IP, PUF60, PUM1, PUM3, PWP1, PWP2, PYGM, QPRT, RAB1B, RAB34, RAB35, RAB43, RAB9A, RABGGTB, RAD52, RAP1GDS1,
RAPGEF3, RAPSN, RARS1, RASEF, RASIP1, RBM10, RBM23, RBM42, RBM8A, RBMS1, RBMX, RCAN3, RCC1, RCC2, RDH11, REPIN1, REXO2, RFC5, RFX3, RGS1, RGS12, RHBDF2, RHEB, RHOBTB3, RIPK2,
RMC1, RMND5A, RNASE12, RNF103-CHMP3, RNF114, RNF13, RNF138, RNF144B, RNF166, RNF185, RNF26, RNF8, RNFT2, RNPS1, RORA, RORC, RP9, RPH3AL, RPL13A, RPL14, RPL18A, RPL19, RPL21, RPL3, RPL35,
RPL36AL, RPL3L, RPL4, RPL7, RPL9, RPLP0, RPN2, RPP38, RPRD1A, RPS13, RPS20, RPS24, RPS28, RPS3A, RPS4X, RPS6, RPS6KA2, RPS6KA3, RPS6KA4, RPS9, RRAD, RRM2, RTL8C, RTN4, RTRAF,
RUNX1T1, RYBP, RYR1, RYR2, RYR3, S100A4, S100A8, SAC3D1, SAMM50, SBF1, SCAMP5, SCARA5, SCHIP1, SCN1B, SCN4A, SCN7A, SDC2, SDC3, SDE2, SDHC, SDHD, SEC11A, SEC14L3, SEC24C, SEH1L,
SEL1L3, SELENBP1, SELENOW, SEMA3B, SEMA4C, SEPHS2, SEPSECS, SEPTIN2, SEPTIN6, SERPINA1, SERPINF1, SESN2, SETDB1, SF1, SF3B3, SFMBT1, SFPQ, SFXN2, SGCA, SGCB, SGCD, SGCZ, SGF29, SGTA, SH3BGRL,
SH3GLB1, SH3GLB2, SHC1, SHISA4, SHMT2, SHOX, SHOX2, SIGMAR1, SIKE1, SIM2, SIMC1, SIX1, SLAMF7, SLC12A9, SLC14A1, SLC16A12, SLC19A2, SLC24A3, SLC25A11, SLC25A22, SLC25A25, SLC25A26, SLC25A3, SLC25A37, SLC29A1,
SLC2A3, SLC2A4RG, SLC30A9, SLC31A1, SLC35A4, SLC36A4, SLC38A10, SLC39A1, SLC41A1, SLC4A4, SLC4A7, SLC66A3, SLC6A4, SLC7A2, SLFN11, SLIRP, SLN, SMAD4, SMARCD1, SMG5, SMG9, SMIM20, SMN1, SMN2, SMPDL3A,
SMPX, SMTN, SMUG1, SMYD1, SNAP25, SNAP47, SNRPA1, SNTA1, SNTB1, SNTB2, SNX1, SNX17, SOCS3, SON, SORBS1, SORT1, SPARC, SPECC1L, SPG21, SPOCK2, SPOCK3, SPPL2A, SPRR3, SPTB, SPTBN1,
SRL, SRPK3, SRPRA, SRRM2, SRSF10, SS18L1, SSB, SSPN, SSU72, ST14, ST6GALNAC6, STAC3, STAT5A, STBD1, STC2, STK40, STOML2, STRA6, STRN4, STX18, STX3, STX4, STX6, SUCLG1, SUFU,
SUPT5H, SUV39H2, SYDE1, SYMPK, SYNE1, SYNE3, SYNM, SYNPO, SYNPO2, SYPL2, TACC1, TACC2, TADA2A, TADA3, TARBP2, TATDN1, TBC1D10A, TBCD, TBX1, TCAIM, TCAP, TCEAL4, TCEAL9, TCF12, TCF25,
TCTA, TCTN1, TCTN2, TENT2, TENT5A, TEX2, TFCP2, TFDP1, TGFB1I1, TGIF2, THBS4, THEM6, THG1L, THRA, THRSP, THUMPD2, TICRR, TIMCC, TIMD4, TIMM17A, TIMM44, TINAGL1, TIPRL, TJAP1, TJP2,
TLN2, TLX3, TM2D3, TM6SF1, TM9SF3, TM9SF4, TMA16, TMED10, TMED2, TMEM101, TMEM115, TMEM121, TMEM131L, TMEM150A, TMEM156, TMEM187, TMEM230, TMEM259, TMEM52, TMEM62, TMEM98, TMOD4, TMX3, TNFRSF1A, TNKS2,
TNMD, TNNC2, TNNI1, TNNI2, TNNI3, TNNT1, TNNT2, TNNT3, TOMM34, TOR3A, TOX2, TP53BP1, TP53I3, TP63, TPBG, TPD52L1, TPI1, TPM3, TRAPPC12, TRAPPC3, TRDN, TREM1, TRIB3, TRIM44, TRIM55,
TRIM62, TRIM63, TRIM7, TRIP10, TRIR, TRPC4AP, TSNAX, TSPAN3, TSPAN32, TTC19, TTC39B, TTR, TUBA1A, TUBA8, TUBB, TUBB2B, TUBB4B, TUBGCP3, TUT7, TVP23B, TXLNA, TXLNB, UAP1, UBA6, UBE2D1,
UBE2J1, UBE2V1, UBE2Z, UBE4B, UBFD1, UBL7, UBQLN1, UBXN11, UCHL1, UCP2, UCP3, UGP2, UMPS, UNC13D, UROD, USB1, USO1, USP11, USP45, UTP11, UTP14A, UTP4, VAMP1, VARS1, VCAN,
VDAC1, VGLL2, VIT, VLDLR, VNN2, VOPP1, VPS37A, VPS37B, VPS51, VTA1, WBP11, WDR62, WDR74, WDR81, WDR83, WIZ, WNT5B, WSCD1, WWTR1, XIRP1, XIRP2, XPO4, XRCC3, YAF2, YBX3,
YIPF1, YIPF7, YME1L1, YTHDF3, YWHAG, YY1AP1, ZBTB43, ZC3H10, ZC3H14, ZC3H15, ZC3H7A, ZCCHC17, ZCCHC2, ZDHHC6, ZDHHC9, ZFP28, ZFPL1, ZFYVE19, ZMYM3, ZNF106, ZNF114, ZNF143, ZNF185, ZNF2, ZNF225,
ZNF226, ZNF23, ZNF385B, ZNF420, ZNF471, ZNF526, ZNF551, ZNF556, ZNF581, ZNF582, ZNF589, ZNF717, ZNF74, ZNF770, ZNF771, ZNF773, ZNRF3, ZSCAN18, ZSCAN20, ZWINT

Gene list: MUSCULAR SYSTEM
